Organism: Homo sapiens
Source: Harmonizome dataset DISEASES Text-mining Gene-Disease Association Evidence Scores
Set type: disease
Association: gene-disease associations from automated text-mining of biomedical literature
Measurement: association by text-mining

Genes (204):
CPN1 CRP CXCR1 SERPINA2 B2M LYZ REN CD79A TLR4 DPEP1 PMS2P1 KAT8 UMOD CHRM3 CXCL8 ALB RBMS2 IL6 RNASE7 MDH2 TLR1 NPHS1 MDH1 UPK1A TES
ACP7 ALPG ALPP ALPL CD55 TLR5 TOB1 GUSB FBXL20 CXCR2 MEOX2 GATM RPL10 PLEK2 LCN2 CXCL5 IL1B CXCL2 TNFRSF11A GGT6 GGTLC1 CABIN1 CXCL1 LAP3 REXO2
SOD2 TNF TTC39A GCOM1 STING1 GGT5 MPO AMBP NPEPPS SCIN PTPRN2 GGT7 INS EMC3 GRHL1 CAMKV KLHL27 LY96 IRF3 OR5K1 ANPEP CTDSP2 CLPB NOL9 LGALS7
ACE HIF1AN TREM1 ARHGEF6 PGF RDH11 TLR2 BATF XCR1 DNAJC16 CAT SCNN1D OGN HCCS C1QTNF12 PORCN SIGIRR DEFA5 TGFB1 MYD88 CP BRD2 MN1 GGT1 NONO
HSF4 SERPINH1 PIR CCL2 GRHPR ARHGEF7 PIDD1 MAPK10 TRAF2 ADRA1D PTH CD4 ERCC5 RNH1 MGAM FTH1 FTL AMD1 MRPL58 CA10 IL1A MUC7 TIMP1 PDXP PTGFR
NEUROD1 TF CTCFL CCL5 CXCL3 CXCL10 CD248 LDHAL6B SLC22A12 SFTPA1 WDFY2 TMEM51 IFI30 HLA-E HLA-G ACP3 BMP7 STX1A CX3CR1 HLA-A ADCY8 CGB7 TIRAP CGB5 GGT2P
CAPNS1 IL2 CXCL6 PRKCSH IL2RA PER2 LDHA SCG5 IL6R PDHX LDHAL6A SEMG1 MIRLET7B CGB3 CGB8 FN1 PIGR PRCC SRMS TFE3 CD68 CYSLTR1 PTPRC RPIA NDN
SERPINA1 MEGF6 UBAP1 SH3BP5 SCNN1G FKBP4 NECTIN1 MIF ADM WAPL GART FBP1 TLR6 SLC4A1 SP6 AQP3 GALT NOD1 SMUG1 IL10 CASP3 GOT1 HAVCR1 EXT1 MIR145
CST3 NFATC1 GOT2 MAD2L2

Gene list: pyelitis
